MP_ABNORMAL_CORNEOCYTE_ENVELOPE_MORPHOLOGY
Mus musculus, MSigDB 2026.2.Mm, Mammalian Phenotype Ontology

any structural anomaly of the electron-dense layer of highly transglutaminase cross-linked protein that is deposited on the inner surface of the plasma membrane of corneocytes in the outermost layers of the epidermis; a monomolecular layer of ceramides is covalently attached to the outer surface of the CE to form a hydrophobic lipid envelope that covers each corneocyte and provides continuity with the lipid matrix

Exact source: MP:0009594

Members (11):
Evpl Grhl3 Spink5 Sdr9c7 Krt1 Cyp26b1 Abca12 St14 Zfp750 Trpv3 Tmem79
